# HIC1 (HIC ZBTB transcriptional repressor 1)

Organism: Homo sapiens
Source: DoRothEA, low-confidence levels D and E
Confidence scale: A (highest, curated) to E (lowest, predicted from motifs or co-expression)

Confidence D, negative mode of regulation (10):
- ACKR3 (atypical chemokine receptor 3)
- ATOH1 (atonal bHLH transcription factor 1)
- E2F1 (E2F transcription factor 1)
- EPHA2 (EPH receptor A2)
- FGFBP1 (fibroblast growth factor binding protein 1)
- LRP8 (LDL receptor related protein 8)
- MYC (MYC proto-oncogene, bHLH transcription factor)
- SIRT1 (sirtuin 1)
- VEGFA (vascular endothelial growth factor A)
- VLDLR (very low density lipoprotein receptor)

Confidence D, positive mode of regulation (1):
- STAT3 (signal transducer and activator of transcription 3)
